Congenital cystic eye
Homo sapiens, Enrichr library Rare Diseases GeneRIF ARCHS4 Predictions

Set type: genes associated with a disease
Resource: https://www.ncbi.nlm.nih.gov/gene/about-generif

Genes (200):
AC156455.2, ADAMTSL3, AGBL2, AK7, AL354828.2, AP006285.1, AP006285.2, AP4S1, ARMC3, ASB3, BCAS4, C17orf75, C2orf81, C2orf92, C4orf36, C6orf118, CA5A, CABP4, CC2D2A, CCDC122, CCDC146, CCDC150, CCDC157, CCDC24, CCDC30,
CCDC40, CDHR4, CEP112, CEP126, CETN2, CFAP206, CFAP221, CFAP263, CFAP43, CFAP52, CFAP54, CFAP69, CFAP74, CFAP91, CHD7, CHST6, CIMAP3, CLBA1, CNR2, CRX, DAW1, DCDC1, DMAC2L, DNAAF1, DNAH12,
DNAH2, DNAH6, DNAH7, DNAH9, DNAL1, DNALI1, DRAXIN, DRC1, DRC3, DRC8, DRC9, DYNC2LI1, DYNLT2B, DZANK1, EFCAB11, EFCAB12, EFCAB6, EFHB, EFHC1, EPB41L4A, ERCC4, FAM161A, FAM221A, FAM227A, FAM228B,
FAM229B, FANK1, FHAD1, FZD3, GSTO2, GTF2IRD2, HCAR1, HERC2P5, HERC2P8, HINFP, HOATZ, HSPA4L, HTN1, HYDIN, IFT22, IFT38, IFT81, INTU, IRAK1BP1, KB-1980E6.2, KCNG4, KIAA2012, KIF6, LHFPL5, LINC02210,
LRRC74B, LRRIQ1, LRTOMT, MAP3K19, MCF2L2, MEIOC, MLF1, MORN3, MYCBPAP, NEK5, NPHP1, NWD1, ODF2L, OLA1P3, OPHN1, OPRD1, PAAF1, PACRGL, PCDHA4, PCDHB1, PDE6A, PGBD4, PGM5P2, PKD1L2, PLEKHA5,
POLN, PPIL6, PPP5D1P, RABL2A, RCN2, RFX3, RILPL1, RNFT2, RP11-111M22.2, RP11-15G8.1, RP11-307A17.2, RPS6KA5, RSPH10B, RSPH10B2, RSPH3, SAG, SANBR, SCRG1, SLC9A4, SPA17, SPAG16, SPAG6, SPATA17, SPATA6L, SPC25,
SPEF2, SPINK9, SPIRE2, SRGAP3, SRP14, STK33, STMND1, STPG1, SUZ12P1, TCF23, TCTN1, TCTN2, TEKT2, TEX9, TMEM213, TMEM231, TMEM232, TMEM67, TOGARAM2, TRIM72, TSLIG3C, TSNAXIP1, TSPAN19, TTLL9, USHBP1,
VWA3A, WDR54, WDR93, WTIP, XPNPEP3, YWHAQP5, ZBBX, ZBTB8A, ZBTB8B, ZDHHC15, ZKSCAN3, ZNF273, ZNF382, ZNF397, ZNF626, ZNF665, ZNF674, ZNF677, ZNF70, ZNF713, ZNF714, ZNF774, ZNF793, ZNF8, ZNF891
